Organism: Xenopus tropicalis
Source: Gene Ontology annotations
Aspect: molecular function
Evidence codes: IBA biological aspect of ancestor

Genes annotated directly (1):
- glrx (glutaredoxin): enables, IBA

Further genes annotated to more specific terms (9):
- txnrd3 (thioredoxin reductase 3)
- clic1 (chloride intracellular channel 1)
- tlr12 (toll-like receptor 12)
- txnrd1 (thioredoxin reductase 1)
- gsto1 (glutathione S-transferase omega 1)
- gsr (glutathione reductase)
- txnrd2 (thioredoxin reductase 2)
- gsto2 (glutathione S-transferase omega 2)
- LOC100498331 (glutathione S-transferase omega-1)

GO term: glutathione disulfide oxidoreductase activity
Catalysis of the reaction: 2 glutathione + electron acceptor = glutathione disulfide + electron donor.
Identifier: GO:0015038
Synonyms: glutathione disulphide oxidoreductase activity
Parent terms: is a disulfide oxidoreductase activity
Child terms with annotated genes: glutathione-disulfide reductase (NADPH) activity (4); glutathione dehydrogenase (ascorbate) activity (5)
